CBX2 (chromobox 2)
Homo sapiens, ChEA3, GTEx co-expression library

Content: the 300 genes whose expression follows the factor's most closely across GTEx samples

Co-expressed genes (300):
SRRM2-AS1, TUBB4B, ADAD2, NUP188, ZNF541, PPM1G, MOV10L1, HSF2BP, ISG20L2, YBX2, PHF7, WDR62, FBXO24, NUTM1, C16orf90, CCDC116, RNF17, PAOX, FNDC11, PFN4, RBMXL2, RUVBL2, IHO1, FKBP6, EXD1,
STK31, KDM5B, CCDC150, PCAT6, LEF1-AS1, FBRS, DDX4, TMEM239, SPACA4, C9orf43, PCSK4, FAM186B, TCAM1P, DMRTB1, ACTL10, DMRTC2, TULP2, LINC02901, CHCT1, KCTD19, KRABD1, KIF2C, C20orf141, ZNRF4, DSCR8,
MEX3B, IRGC, SPATA31D1, CCDC87, COX8C, PROCA1, TEX38, KLHL10, ACTRT2, CALR3, COX6B2, ODF2, SYCE3, RPL10L, ACR, SPMAP2, LYZL4, GGA1, UBL4B, BPIFA3, IQCF3, GARIN5B, ACRBP, DRC10, MAEL,
SPATA33, ACTL9, RPL39L, NUP155, TBATA, MARCHF10, CSMD2-AS1, OR2H1, TDRD10, SPACA1, SPACA3, PKMYT1, CAPN11, TBL2, ACTL7B, LINC01206, CCDC185, ETV2, FAM221B, RNF151, LRRC36, STPG3, GAPDHS, MEX3C, CFAP97D1,
FAM217A, TMEM270, H1-7, CPA5, DDI1, NUP214, TTLL10, SPATA19, MISFA, OAZ3, DNAJB8, CCER1, TMEM210, CENPU, IQCF1, GOLGA2P9, NRAV, BOD1L2, TNP1, DRICH1, IZUMO2, MAJIN, HORMAD2, CDIPTOSP, PRR30,
SPEM1, CIMIP2A, CCDC158, PRR22, TBC1D21, C1orf167, CLPB, SPATA31F1, AURKC, C1orf56, CCDC27, TSPAN16, SOX30, C16orf82, CIMIP4, ZC3H11D, TSKS, NUP210L, IZUMO4, ACRV1, HDGFL1, WDR87, ACTL7A, FANCD2OS, RGSL1,
LYZL2, ZPBP, ADAM29, ROPN1, GABRG3-AS1, KDM4D, TSACC, DNAAF8, TBC1D28, NT5C1B, DNAH8, SHCBP1L, TERB1, MEX3D, SEPTIN12, LEMD1, PRM1, C16orf96, ZPBP2, SRRM5, EFCAB6, MEIOB, ABHD1, SPATA12, AGBL5,
GTSF1, WBP2NL, ASZ1, TUBG1, SMCP, CFAP184, SPATA42, UBQLN3, SLFNL1, C16orf95, RGS22, CATSPERZ, LRRC74A, FTMT, GARIN1B, SUN5, CATSPERG, ACTRT3, CCDC172, TXNDC2, LINC01095, HORMAD1, PABPC3, SPATA46, ALKBH7,
RIBC2, LRWD1, SPINK2, IQCF2, LINC00658, SMC1B, MARCHF11, MEIOC, SYNGR4, MROH2B, ERICH2, TCP11, CCDC42, EID3, DNAJC5G, SPMIP5, PCYT2, SPEM2, DUSP15, CCDC70, COX7B2, ODF1, TSPYL6, PRSS54, SMG7-AS1,
KIF24, SPACA7, LINC01191, CNBD2, SPATA31G1, PDCL2, TEKT3, LINC01606, FSCB, TMCO2, SMKR1, LINC02367, CCT8L2, REC114, C10orf62, BTG4, TUBA3C, FSCN3, SAXO1, DCAF4L2, CCDC196, RAE1, CCDC182, TEX14, CFAP100-DT,
RNF148, GGN, PMFBP1, CATSPERD, IL13, PRPS1L1, LINC02583, C5orf47, PWRN2, RNF133, RSPH6A, FBXW5, CBY2, SLC9B1, LRRC18, LINC00567, CCHCR1, SAYSD1, TPD52L3, SPATA3, ADAD1, SPATA22, SPATA3-AS1, ZNF560, LYZL1,
DEUP1, LINC01304, PAPOLB, BAG5, HMGB4, LINC00661, MRGBP, RBAKDN, RNF32, IFT122, CRISP2, PDHA2, DRC5, CCDC89, GSG1, CUL3, DCAF1, PRR19, TEX35, LINC00927, LINC01471, GTSF1L, LINC00837, BRWD1-AS2, STKLD1
